Organism: Homo sapiens
Source: miEAA, NPInter mature

microRNAs (44):
hsa-miR-1202, hsa-miR-1205, hsa-miR-1207-3p, hsa-miR-1224-3p, hsa-miR-1226-3p, hsa-miR-1248, hsa-miR-1257, hsa-miR-125a-3p, hsa-miR-125b-2-3p, hsa-miR-1260a, hsa-miR-1260b, hsa-miR-1321, hsa-miR-135a-3p, hsa-miR-149-3p, hsa-miR-181a-3p, hsa-miR-181b-5p, hsa-miR-181c-3p, hsa-miR-181d-5p, hsa-miR-1914-3p, hsa-miR-1915-3p, hsa-miR-212-3p, hsa-miR-218-1-3p, hsa-miR-296-3p, hsa-miR-30b-3p, hsa-miR-3126-3p,
hsa-miR-3127-5p, hsa-miR-3154, hsa-miR-3162-5p, hsa-miR-363-3p, hsa-miR-4262, hsa-miR-4316, hsa-miR-486-3p, hsa-miR-497-3p, hsa-miR-532-3p, hsa-miR-543, hsa-miR-544b, hsa-miR-548s, hsa-miR-589-3p, hsa-miR-596, hsa-miR-608, hsa-miR-622, hsa-miR-744-3p, hsa-miR-762, hsa-miR-938

microRNA set: PRDX5
